abnormal pronephric kidney
Xenopus laevis, Xenbase phenotype annotations

Abnormality of pronephric kidney.

Identifier: XPO:0100565
Synonyms: abnormality of pronephric kidney

Genes whose perturbation gives this phenotype (4):
- anxa4.S (annexin A4 S homeolog): morpholino injection PMID:11923205
- cdknx.L (cyclin-dependent kinase inhibitor xic1 L homeolog): mRNA injection PMID:20539739
- anxa4.L (annexin A4 L homeolog): morpholino injection PMID:11923205
- cdkn1a.L (cyclin-dependent kinase inhibitor 1A L homeolog): mRNA injection PMID:20539739
